Organism: Mus musculus
Source: Alliance of Genome Resources disease annotations
Evidence codes: IEA electronic annotation

Associated genes (1):
- Thoc1 (THO complex 1): implicated via orthology, IEA based on THOC1 (Hsa)

Disease: autosomal dominant nonsyndromic deafness 86
An autosomal dominant nonsyndromic deafness characterized by late-onset progressive hearing loss through p53-mediated hair cell apoptosis that has material basis in heterozygous mutation in the THOC1 gene on chromosome 18p11.
Identifier: DOID:0070610
Synonyms: Deafness, autosomal dominant 86; DFNA86; HEARING LOSS, AUTOSOMAL DOMINANT 86
Parent terms: is a autosomal dominant nonsyndromic deafness
